GO term: O-phospho-L-serine:2-oxoglutarate transaminase activity
Species: Canis lupus familiaris
Database: Gene Ontology annotations
Description: Catalysis of the reaction: O-phospho-L-serine + 2-oxoglutarate = 3-phosphonooxypyruvate + L-glutamate.
Identifier: GO:0004648
Synonyms: O-phospho-L-serine:2-oxoglutarate aminotransferase activity
Parent terms: is a transaminase activity
Aspect: molecular function
Evidence codes: IBA biological aspect of ancestor; IEA electronic annotation

Genes annotated directly (1):
- PSAT1 (phosphoserine aminotransferase 1): enables, IEA; IBA
